Organism: Homo sapiens
Source: miEAA, miRWalk Organs mature

microRNAs (1):
hsa-miR-320a-3p

microRNA set: Organelles
